# N-terminal peptidyl-alanine methylation (GO:0018011)

Organism: Homo sapiens
Source: miEAA, GO Annotations indirect mature

microRNAs (29):
- hsa-miR-10a-5p
- hsa-miR-1224-3p
- hsa-miR-1226-3p
- hsa-miR-124-3p
- hsa-miR-1303
- hsa-miR-1915-5p
- hsa-miR-193b-5p
- hsa-miR-29a-5p
- hsa-miR-3064-5p
- hsa-miR-3116
- hsa-miR-3149
- hsa-miR-3200-3p
- hsa-miR-3622a-3p
- hsa-miR-3622b-3p
- hsa-miR-411-5p
- hsa-miR-4433a-5p
- hsa-miR-4437
- hsa-miR-4662a-5p
- hsa-miR-4674
- hsa-miR-4690-3p
- hsa-miR-483-5p
- hsa-miR-562
- hsa-miR-5685
- hsa-miR-6504-5p
- hsa-miR-661
- hsa-miR-6765-3p
- hsa-miR-6832-5p
- hsa-miR-6872-3p
- hsa-miR-7856-5p
